# chr7 24970010 24987667

Organism: Mus musculus
Source: miEAA, miRBase Cluster precursor

microRNAs (2):
- mmu-mir-7046
- mmu-mir-7047
